Gene list: thrombocytosis
Species: Homo sapiens
Database: Harmonizome dataset HPO Gene-Disease Associations
Description: A myeloma and blood platelet disease that is characterized by the presence of high platelet counts in the blood. (Human Disease Ontology, DOID_2228)
Link: http://compbio.charite.de/hpoweb/showterm?id=HP:0001894
Set type: phenotype
Association: gene-phenotype associations by mapping disease genes to disease phenotypes
Measurement: association by data aggregation

Genes (12):
- ADA2 (adenosine deaminase 2)
- STING1 (stimulator of interferon response cGAMP interactor 1)
- PMM2 (phosphomannomutase 2)
- RPS19 (ribosomal protein S19)
- SH2B3 (SH2B adaptor protein 3)
- RPSA (ribosomal protein SA)
- CALR (calreticulin)
- SKIC3 (SKI3 subunit of superkiller complex)
- THPO (thrombopoietin)
- MPL (MPL proto-oncogene, thrombopoietin receptor)
- ELANE (elastase, neutrophil expressed)
- JAK2 (Janus kinase 2)
